pyridoxine biosynthetic process
Pseudomonas aeruginosa PAO1, Gene Ontology annotations

The chemical reactions and pathways resulting in the formation of pyridoxine, 2-methyl-3-hydroxy-4,5-bis(hydroxymethyl)pyridine, one of the vitamin B6 compounds.

Identifier: GO:0008615
Synonyms: pyridoxine anabolism; pyridoxine biosynthesis; pyridoxine formation; pyridoxine synthesis
Parent terms: is a pyridoxine metabolic process; is a vitamin B6 biosynthetic process
Aspect: biological process
Evidence codes: IBA biological aspect of ancestor; IEA electronic annotation

Genes annotated directly (3):
- pdxJ (pyridoxine 5'-phosphate synthase): involved in, IEA; IBA
- pdxB (erythronate-4-phosphate dehydrogenase): involved in, IEA; IBA
- pdxA (4-hydroxythreonine-4-phosphate dehydrogenase): involved in, IBA; IEA

Genes annotated directly: involved in, IEA (5):
epd, pdxH, phzG1, phzG2, serC
